Organism: Homo sapiens
Source: miEAA, GO Annotations indirect mature

microRNAs (124):
hsa-miR-450b-3p, hsa-miR-215-5p, hsa-miR-548a-5p, hsa-miR-559, hsa-miR-218-5p, hsa-miR-6771-3p, hsa-miR-3909, hsa-miR-93-5p, hsa-miR-449a, hsa-miR-34c-5p, hsa-miR-106a-5p, hsa-miR-20a-5p, hsa-miR-548au-5p, hsa-miR-548au-3p, hsa-miR-6513-5p, hsa-miR-548ad-5p, hsa-miR-548c-5p, hsa-miR-449b-5p, hsa-miR-548y, hsa-miR-30d-5p, hsa-miR-548w, hsa-miR-657, hsa-miR-375-3p, hsa-miR-154-5p, hsa-miR-548o-5p,
hsa-miR-3941, hsa-miR-548b-5p, hsa-miR-548am-5p, hsa-miR-132-3p, hsa-miR-1246, hsa-miR-21-5p, hsa-miR-6893-3p, hsa-miR-208a-5p, hsa-miR-548ac, hsa-miR-6852-3p, hsa-miR-590-5p, hsa-miR-3665, hsa-miR-548ay-5p, hsa-miR-548g-5p, hsa-miR-1178-5p, hsa-miR-548d-3p, hsa-miR-106b-5p, hsa-miR-149-5p, hsa-miR-1825, hsa-miR-4282, hsa-miR-548bb-5p, hsa-miR-519b-3p, hsa-miR-8485, hsa-miR-548bb-3p, hsa-miR-524-5p,
hsa-miR-30a-5p, hsa-miR-26a-5p, hsa-miR-548ae-5p, hsa-miR-603, hsa-miR-6826-5p, hsa-miR-519c-3p, hsa-miR-212-3p, hsa-miR-5089-5p, hsa-miR-4679, hsa-miR-192-5p, hsa-miR-548aq-5p, hsa-miR-548z, hsa-miR-34a-5p, hsa-miR-892a, hsa-miR-548ak, hsa-miR-100-5p, hsa-miR-17-5p, hsa-miR-31-3p, hsa-miR-3614-5p, hsa-miR-520d-5p, hsa-miR-30c-5p, hsa-miR-370-3p, hsa-miR-3973, hsa-miR-548ap-5p, hsa-miR-30e-5p,
hsa-miR-4693-5p, hsa-miR-526b-3p, hsa-miR-3152-3p, hsa-miR-4325, hsa-miR-6728-5p, hsa-miR-548as-5p, hsa-miR-186-5p, hsa-miR-935, hsa-miR-221-3p, hsa-miR-26b-5p, hsa-miR-548f-5p, hsa-miR-586, hsa-miR-548d-5p, hsa-miR-208b-5p, hsa-miR-548ar-5p, hsa-miR-4318, hsa-miR-3613-3p, hsa-miR-335-5p, hsa-miR-1468-3p, hsa-miR-520h, hsa-miR-141-3p, hsa-miR-148a-3p, hsa-miR-362-3p, hsa-miR-30b-5p, hsa-miR-548i,
hsa-miR-3163, hsa-miR-130b-3p, hsa-miR-548as-3p, hsa-miR-1258, hsa-miR-675-5p, hsa-miR-5580-3p, hsa-miR-520g-3p, hsa-miR-548h-3p, hsa-miR-494-3p, hsa-miR-519d-3p, hsa-miR-548ab, hsa-miR-519a-3p, hsa-miR-329-3p, hsa-miR-20b-5p, hsa-miR-1182, hsa-miR-548h-5p, hsa-miR-99a-5p, hsa-miR-23b-3p, hsa-miR-548aj-5p, hsa-miR-548j-5p, hsa-miR-548aw, hsa-miR-6739-3p, hsa-miR-769-3p, hsa-miR-548x-5p

microRNA set: chromatin lock complex (GO:0061793)
